protein autoprocessing
Sus scrofa, Gene Ontology annotations

Processing which a protein carries out itself. This involves actions such as the autolytic removal of residues to generate the mature form of the protein.

Identifier: GO:0016540
Parent terms: is a protein processing
Aspect: biological process
Evidence codes: IBA biological aspect of ancestor; IEA electronic annotation; ISS sequence or structural similarity

Genes annotated directly (4):
- CTSV (cathepsin V): involved in, ISS
- TMPRSS2 (transmembrane serine protease 2): involved in, IBA; IEA
- MYRFL (myelin regulatory factor like): involved in, IEA; IBA
- CASP1 (caspase 1): involved in, IEA; ISS

Genes annotated directly: involved in, IEA (15):
HJV, PIDD1, IHH, SPRTN, CASP6, PISD, MYRF, F12, PCSK9, FXN, SHH, DHH, CTSL, AFG3L2, FAM111A
